GO term: negative regulation of UDP-N-acetylglucosamine biosynthetic process
Species: Bos taurus
Database: Gene Ontology annotations
Description: Any process that stops, prevents or reduces the frequency, rate or extent of the UDP-N-acetylglucosamine biosynthetic process.
Identifier: GO:0106279
Parent terms: is a negative regulation of biosynthetic process; is a negative regulation of phosphorus metabolic process; is a negative regulation of nucleobase-containing compound metabolic process; is a negative regulation of small molecule metabolic process; is a regulation of UDP-N-acetylglucosamine biosynthetic process
Regulates: negatively regulates UDP-N-acetylglucosamine biosynthetic process
Aspect: biological process
Evidence codes: IEA electronic annotation

Genes annotated directly (1):
- AMDHD2 (amidohydrolase domain containing 2): involved in, IEA
